Organism: Homo sapiens
Source: GenCC gene-disease validity submissions

Genes (1):
- QRICH2 (glutamine rich 2): strong (autosomal recessive, Labcorp Genetics (formerly Invitae)) PMID:30683861

Disease: spermatogenic failure 35
Identifier: MONDO:0032686
